microRNA set: Utp15
Species: Mus musculus
Database: miEAA, miRTarBase mature

microRNAs (5):
mmu-miR-431-5p, mmu-miR-10b-5p, mmu-miR-669e-5p, mmu-miR-10a-5p, mmu-miR-339-5p
